SEBOX (SEBOX homeobox)
Homo sapiens, ChEA3 tissue library, skin

Content: genes co-expressed with the factor in samples of this tissue

Co-expressed genes (300):
RP11-674I16.1, RP11-212D19.5, SLC2A3P4, MARCKSL1P1, RP11-635N19.2, SLC22A20P, MCCD1, METTL21A, CDC42EP3P1, PPP1R26P1, TYRO3P, RP3-522J7.5, SAMD11P1, SLFNL1, RP11-392O18.2, ZBTB12BP, WASH5P, SAPCD2P3, RP1-66H9.1, C15orf40, RP11-192H23.4, ORC6, CLK3, CIMAP1A, RP11-17E4.1,
JRK, SLC25A39P1, SDHCP3, PEX26, RP13-672B3.5, CTD-2522E6.4, YBX1P4, BBS5, RP11-253M7.3, ABT1P1, TUBB3P2, TRA2B, AMDHD1, RP11-239C9.1, SLC38A9, DNM1P38, PRMT1P1, RP11-445J14.1, YPEL4, RBM15, AC083855.5, ANKLE2, KRT8P29, RP11-823P9.3, RAB26,
MAP3K12, KRT18P57, RP4-756H11.4, NUTM2G, RP11-109P14.8, DNM1P51, SUPT4H1P1, FLCN, RPS20P31, CYCSP40, OR4F15, AVL9, TBX3, NBPF1, RPL31P60, RP11-193I22.2, RP11-974F13.5, RASEF, DENND3, BRD2, ZNF746, AC011999.1, TMPPE, RP11-848G14.5, NUTM2B,
SSTR1, SLC7A5P2, RNF152P1, CTC-571O20.1, AC096921.2, VMP1, U2AF1, AC010642.2, PDHA1P1, SCO1, DPY19L2P2, WTIP, KRT18P31, AC012362.3, ID1, AC012314.19, AEN, GOSR1, RP11-39E3.4, HNRNPRP1, VENTXP6, MT-ND5, GPR17, RP11-767L7.2, GJA1P1,
SNX32, RILPL2, KLC1, PPP1R1AP1, MTND4P12, CITED2, RP11-188C12.2, RP11-1J11.1, RP11-124L9.2, ZSCAN25, MED9, USF1P1, SPDYE16, BTBD18, KANK1, ZBED6, SPRY4, PABPC4L, ATP6V0CP1, NUTM2D, CDKN1B, PGS1, TP53TG5, RP11-451F14.1, MS4A4E,
HNRNPA1P49, POLR2J3, CTB-75G16.1, ZNF207, SMG1P7, PANK2, RP11-395C17.1, RP11-700F16.2, ABL2, HAPSTR1, RYKP1, ERVFRD-1, RPTOR, TRIM11, AC009014.3, YRDCP2, METTL21AP1, NUDT19P4, GPR79P, PSMD10P1, CYP3A5, MAPKAPK5, NUTF2P5, MTCO1P28, AK3P5,
TUBB1, PHYKPL, FTH1P24, ABHD17AP3, MTCL2, PRELID1P3, CCDC85C, RP1-131F15.2, ZNF562, TRIM56, MTRNR2L4, RSRC2, S1PR3, MAVS, ATG12P2, FCF1P8, TAS2R9, RP11-829H16.5, STAG3L3, RP11-1H8.1, RP11-576N17.3, RP11-567G24.1, PCSK7, ZZEF1, HMGB1P7,
SLC16A6P1, CYTH2, CHFR, URB1, OR4F14P, AMOTL2, TANC2, RP11-592P9.3, MTCO1P29, RP11-1H8.4, NPLOC4, SMAD2, AL136097.1, ADAMTS1, MEGF11, TRIO, PCDH10, RP11-505K9.3, CEP295NL, SLC25A2, ACOT11, TSSC2, RP11-397P13.6, TAS2R3, UBR4,
ST3GAL2, CCDC125, EGLN2, ZKSCAN8, RP11-719K4.7, MED17, SMCR8, PDPR, ACTG1P3, RP5-1115A15.2, GCNT7, PLEKHO1, RP11-322D14.1, ZNF687, ZNF776, RP11-384B12.3, RP11-100G15.12, RP11-98J23.1, EHMT1, ZNF264, PPIHP1, MED28, WDFY2, CRIPTOP6, RP1-305G21.1,
TMEM63A, CHD2, SMAD7, SLC27A1, SCAND2P, AC130709.1, KCNB1, MTCYBP3, RP11-474L11.5, IRGQ, SLC26A1, PLEKHM1P1, PARP15, NFKBIZ, DNHD1, HCRTR1, ZNF551, SAMM50P1, FTH1P25, DCLK2, ZNF445, NRDE2, DIDO1, ZNF587, IER5,
RP5-875H3.2, PDE1C, TERT, HMGXB3, STAG3L5P, ZNF814, RBPMS2P1, RP11-575G13.2, MICAL3, APOL4, PHLDB1, AP5B1, TPST2P1, CAV3, POLR2J2, RP4-814D15.1, STAG3, SRGAP2, HNRNPMP1, WASH2P, DLX2, TRIM17, GRAMD1B, ATP6V1G1P6, AMBRA1,
SOD2P1, CFLAR, PDE12, MRPS5, OR6L2P, SFSWAP, PHF12, ZFYVE26, DFFBP1, AC004813.1, EPC1, RP11-252A24.2, PDSS1P1, RP11-93O14.1, CARS2, RP3-477O4.5, DPRXP5, MASP2, HUS1B, CLN5, ACKR5, SPATA31G1, GGCX, MECP2, RPEP3
